Structure: diencephalic white matter
Species: Danio rerio
Database: Alliance of Genome Resources curated wild-type expression
Description: CNS white matter that is part of the diencephalon.
Identifier: ZFA:0000338
Synonyms: diencephalic tract/commissure
Parent terms: is a white matter; part of diencephalon
Child terms with annotated genes: postoptic commissure (30); optic tract (31); pretecto-mammillary tract (4); caudal commissure (11); fasciculus retroflexus (5); habenular commissure (1); lateral forebrain bundle diencephalon (1); cranial nerve II (65); commissure of the caudal tuberculum (1); horizontal commissure (3); optic chiasm (32); dorsomedial optic tract (7); supraoptic commissure (1); ventrolateral optic tract (7); dorsoventral diencephalic tract (3); commissure of the tract of the commissure of the caudal tuberculum (1)
Aspect: zebrafish anatomy

Genes expressed here (1):
- gad1b (glutamate decarboxylase 1b): (Adult, RNA in situ) PMID:19673006

Further genes annotated to more specific terms (141):
cdh6, fignl1, ncam2b, atp6v1b2a, prl2, tanc2a, ikzf5, avpr1ab, rtn4b, zfhx3b, mlc1, ntn1a, vasna, cnrip1a, cxcr4b, prr12a, zbtb18, trpm2, cdh11, plp1a, loxa, pdlim2, sema4c, kctd12.1, inab,
rxfp3.2b, gal, dlg4b, vim, fmnl2a, adgrv1, prps1b, cdh4, opa3, lhx9, olfm1b, wwox, park7, hepacama, cyp19a1b, pcdh19, ppp3ccb, adra2a, pitx2, ptpra, wdr81, crabp2a, mmp2, bhlhe41, rprma,
slc25a46, sema3e, gnaq, celsr2, agrp, ppp3r1a, fabp7a, limk2, efnb2a, mb, fmnl1b, nrf1, cited2, th, septin8b, mpz, kita, mdka, mgat5, ncam1a, fgfr1b, fmnl3, wnt9a, gabra1, gap43,
gfap, dao.2, xgb, stmn2b, septin12, bgnb, foxn4, fmnl1a, tubb5, otpb, plp1b, siah2l, prps1a, celsr1b, foxp2, mir219.1, kiss1, galr2b, igf2bp1, sh3gl2a, rab28, id2a, gars1, rtn4a, cdh2,
alcama, gpm6ab, cadm3, kiss1ra, creb1a, guca1c, abhd12, disc1, kctd12.2, ghsrb, cldnk, mbpa, pdlim4, ppp3r1b, pax2a, kiss2, septin10, cntn1a, prok2, ucn1, celsr3, pdlim3a, plxna1a, plxna2, prr12b,
pdlim1, flot1a, fmnl2b, plxna4, foxa2, scn1bb, lrrc3b, slit2, alpl, fbrsl1, tanc2b, spry1, smim20, ghsra, limk1a, cadm2a
